Disease: Microcephaly, Facial Dysmorphism, Renal Agenesis, and Ambiguous Genitalia Syndrome
Species: Homo sapiens
Database: Rat Genome Database disease ontology annotations
Description: An autosomal dominant syndrome in which microcephaly, unilateral renal agenesis, ambiguous genitalia, and facial dysmorphisms, including severe micrognathia, are observed in most patients.
Identifier: DOID:9009244
Synonyms: CTU2-RELATED CONDITION; MFRG
Parent terms: is a microcephaly; is a renal agenesis; is a disorder of sexual development; is a Craniofacial Abnormalities
Evidence codes: IAGP association of genotype and phenotype

Genes annotated directly (1):
- CTU2 (cytosolic thiouridylase subunit 2): IAGP from ClinVar; IAGP from OMIM; IAGP from ClinVar PMID:17576681; 3 more
